Organism: Homo sapiens
Source: Gene Ontology annotations
Aspect: molecular function
Evidence codes: IBA biological aspect of ancestor; IEA electronic annotation

Genes annotated directly (1):
- MPG (N-methylpurine DNA glycosylase): enables, IEA; IBA

GO term: alkylbase DNA N-glycosylase activity
Catalysis of the reaction: DNA with alkylated base + H2O = DNA with abasic site + alkylated base. This reaction is the hydrolysis of DNA by cleavage of the N-C1' glycosidic bond between the target damaged DNA base and the deoxyribose sugar to remove an alkylated base, leaving an apyrimidinic or apurinic site.
Identifier: GO:0003905
Synonyms: alkylbase DNA glycosidase activity; DNA-3-methyladenine glycosidase II activity
Parent terms: is a DNA N-glycosylase activity
